Risuteganib
Homo sapiens, Probes & Drugs

Targets (8):
- ITGA5 (integrin subunit alpha 5): inhibitor
- VEGFC (vascular endothelial growth factor C): modulator
- VEGFB (vascular endothelial growth factor B): modulator
- VEGFA (vascular endothelial growth factor A): modulator
- ITGB3 (integrin subunit beta 3): inhibitor
- VEGFD (vascular endothelial growth factor D): modulator
- ITGAV (integrin subunit alpha V): inhibitor
- ITGB1 (integrin subunit beta 1): inhibitor
